Organism: Homo sapiens
Source: MSigDB 2026.2.Hs, GO biological process

Members (9):
ATF2, CDHR2, FAP, LATS2, PAK1, PTPRJ, SMO, STK3, TSPO

Set: GOBP_DETECTION_OF_CELL_DENSITY
detection of cell density
Exact source: GO:0060245
